increased alcohol consumption
Mus musculus (genes given as human orthologs), Harmonizome dataset MPO Gene-Phenotype Associations

greater than normal consumption of alcohol (Mammalian Phenotype Ontology, MP_0003545)

Link: http://www.informatics.jax.org/searches/Phat.cgi?id=MP:0003545
Set type: phenotype
Association: gene-phenotype associations from phenotyping studies of knockout mice
Measurement: association by various assays depending on phenotype

Genes (14):
POMC TRPV1 NOS1 SLC29A1 CCR5 NPY1R EPS8 SLC6A1 GRIN1 CCL13 CCR2 FAAH TAOK2 UNC79
